Organism: Homo sapiens
Source: Harmonizome dataset GO Biological Process Annotations 2023
Set type: biological process
Association: gene-biological process associations from curated gene annotations
Measurement: association by literature curation

Genes (95):
NCOA4, WT1, SFR1, NPFFR1, GCK, XBP1, RAMP2, CYP11B1, AKR1B1, ESR1, AKR1C1, WBP2, STAT3, GNRHR2, QRFPR, BCAS3, THRB, HSPA1A, NPFFR2, AKR1C4, SOX9, ESR2, CTSB, MGARP, CAV1,
SERPINB9, KLF9, URI1, AVPR1B, SRC, ZFP36L1, STAT5B, SLIT1, GATA1, SFRP1, GNRHR, HCRTR2, AKR1C2, NCOA3, MEF2C, GAS2L1, SLC5A5, LHCGR, HSPA1B, SOCS2, CRHBP, NSMF, UBE2L3, AVPR2, ARID5A,
PELP1, ATP1A3, NCOA2, GPR150, FFAR4, GPER1, PAX8, HSPA8, CTSL, CYP11B2, TFPI, BRD8, AVPR1A, SOST, GPR22, AKR1C3, ADRA2A, CYP11A1, RDX, INPP5K, GHR, CTSH, RARA, CACNA1H, NR4A3,
CTSS, NR3C1, LMO2, LEP, ADTRP, CCKAR, ROBO2, OCSTAMP, NKX3-1, RAMP1, SLIT2, UCP1, TRIM24, MED1, HCRTR1, ATP1A1, OXTR, NCOA1, RAMP3, ATP1A2

Set: cellular response to hormone stimulus
Any process that results in a change in state or activity of a cell (in terms of movement, secretion, enzyme production, gene expression, etc.) as a result of a hormone stimulus. (Gene Ontology, GO_0032870)
Link: http://amigo.geneontology.org/amigo/term/GO_0032870
